# SATB1 (SATB homeobox 1)

Organism: Homo sapiens
Source: ChEA3 tissue library, pancreas
Content: genes co-expressed with the factor in samples of this tissue

Co-expressed genes (300):
KAT6A, NCOA1, FAM117B, XRN1, DENND4A, GAB1, SETBP1, HELZ, PARP8, HIPK2, CYFIP2, KDM7A, MEIS1, PIK3C3, PCM1, DENND4C, AFF1, FOXN3, GPRIN3, VPS13A, ANKRD17, PHF3, TET2, NR2C2, SYNE1,
SENP6, ZCCHC2, KMT2C, PHC3, MAML3, NSD3, KDM4C, YPEL2, KLF12, GRK3, MBD5, ZNF33A, USF3, SETD2, SOX6, ELF1, LRBA, ATG2B, SPATA13, ANKRD13A, EIF4E3, ARHGEF12, STAT4, BRAF, HERC1,
JARID2, EPS15, CBLB, RASGRP1, MTSS1, USP34, FRY, COBLL1, USP25, ZMYM2, CREBRF, MPP7, TNKS, RICTOR, TCP11L2, PCMTD1, DOP1A, VAV3, ZNF641, SLC8A3, PNRC1, PRR14L, SFMBT2, TRIM33, BLTP1,
LCOR, CEP68, SOS2, GIT2, PELI2, RBM33, MAN1A2, APC, SH3BP5, TBL1X, AKT3, INO80D, SSH2, ELF2, AGO4, EIF4G3, WDFY3, PIK3R1, SOS1, MAP2K4, ASH1L, VPS13D, CFAP91, PDCD4, RALGAPA2,
EPB41L3, PIAS1, ELK4, GNAQ, NIPBL, ZNF542P, ZNF135, MYCBP2, ARID1B, PHF21A, NLK, ITPR1, TACC1, RUNX1T1, TDRP, GIGYF2, ZC3H6, RAPGEF2, SMARCA2, ZNF407, MARF1, ATXN1, UBN2, ARFGEF1, TNIK,
BICRAL, RAB2B, UBR2, SPIDR, TUT7, PDS5B, TAOK1, WAC, ERC1, SOX5, RABGAP1L, NCAM1, RSBN1, NCOA2, TIAM1, PRKD3, HECW2, MAGI1, HIPK1, CNOT6L, ARID2, USP15, EPB41, SMARCA5, ZFP3,
IPCEF1, RC3H1, RFX3, MTMR10, GATAD2B, MTRNR2L8, NHSL2, AK9, FBXW7, PRDM2, KANSL1, PLCH1, ATXN7, SETX, RABEP1, ARHGEF3, RASSF5, C1orf162, WDFY2, KLF3, C1orf21, EYA3, NEK1, LDLRAD4, CYRIA,
MTMR3, SLC2A3P1, SEC24B, KLHL3, BRAP, RBL2, CDC42SE2, TMOD2, SESTD1, HEATR5B, TAB3, EP300, HECTD4, VPS13C, FYN, CHD6, IQSEC1, DOCK10, SAMD3, POLI, ZZEF1, DENND11, TASOR, BBS9, CELF2,
WDR7, GOLGA8N, USP9X, PPM1A, SIN3A, CREB1, MARCHF8, SENP7, AFF2, BACH2, REPS2, MAPRE2, MTRNR2L2, RAB8B, INKA2, SESN3, SPG11, THRB, CTTNBP2, RAB3B, TOP2B, MED13, MAP3K1, YY1AP1, DTNA,
SGMS1, RP11-274B21.1, DYRK2, NEK4, ATOSA, BRD10, EMSY, RNF111, CLASP1, GSE1, FAM13B, CD180, BRWD3, MCTP2, LRRK2, DICER1, RAP1A, PPP2R2B, WDR48, SECISBP2L, KIF1B, HTT, INVS, HMBOX1, PRKCH,
DOCK8, USP47, LNX1, DMXL1, HECA, FOXO3, SMAP2, ELL2, DAAM1, RCAN3, ZNF831, NFATC3, GPATCH2L, FRMD4B, MXI1, NR3C2, ZEB2, DDX18P1, TENM1, DNAAF11, KIAA0232, SPTB, PRKCQ, ZNF516, KDM3B,
VCPIP1, CYP4V2, ZEB1, TIGIT, CNOT4, TLK1, SLAIN2, TRAF3IP3, RALGPS1, KAT2B, BCL2, INPP4A, MINDY1, RBM23, CACNA1D, RP4-777O23.3, MBD2, HYDIN2, FNBP1L, HNRNPRP1, CD300A, PIK3R5, TAB2, GTF2IP1, USP3
